ALS2CR12
Homo sapiens, Harmonizome dataset NURSA Protein-Protein Interactions

amyotrophic lateral sclerosis 2 (juvenile) chromosome region, candidate 12.  (NCBI Entrez Gene Database, 130540)

Link: http://www.ncbi.nlm.nih.gov/gene/130540
Set type: interacting protein
Association: protein-protein associations by co-occurrence of proteins in complexes recovered using IP-MS
Measurement: protein complex by immuno-precipitation followed by mass spectrometry

Genes (9):
SYNE1, PGAM5, FNDC11, CPD, TRIM39, ARAP2, DNAH5, PRPH, THEMIS
